# PMC2584809__F6

Organism: Homo sapiens
Source: Harmonizome dataset PFOCR Pathway Figure Associations 2023
Set type: pathway

Schematic model illustrating constitutive vs (Pathway Figure Optical Character Recognition, )

Genes (9):
- CADPS (calcium dependent secretion activator)
- CALM1 (calmodulin 1)
- CALM2 (calmodulin 2)
- DBH (dopamine beta-hydroxylase)
- NPY (neuropeptide Y)
- PNMT (phenylethanolamine N-methyltransferase)
- SNAP25 (synaptosome associated protein 25)
- TH (tyrosine hydroxylase)
- TYR (tyrosinase)

Study: PMC2584809
Link: https://pfocr.wikipathways.org/figures/PMC2584809__F6.html
